GAD Gene-Disease Associations
Organism: Homo sapiens
Source: Harmonizome
Gene-disease associations curated from genetic association studies

gastric adenocarcinoma: COL18A1, CXCL8, HLA-DQB1, HLA-DRB1
  A stomach carcinoma that derives_from epithelial cells of glandular origin. (Human Disease Ontology, DOID_3717)
arrhythmias, cardiac; heart failure; hypertrophy, left ventricular: SCN5A
  disease cluster belonging to disease group cardiovascular (Genetic Association Database)
femoral neck fractures; osteoporosis; spinal injuries: VDR
  disease cluster belonging to disease group unknown (Genetic Association Database)
leptin; fat mass: LEP
  disease cluster belonging to disease group metabolic (Genetic Association Database)
intracranial hemorrhage; white matter disease: F13A1
  disease cluster belonging to disease group cardiovascular (Genetic Association Database)
birth weight; fetal diseases; nutrition disorders; osteoporosis; prenatal exposure delayed effects: VDR
  disease cluster belonging to disease group unknown (Genetic Association Database)
autoimmune thyroid diseases: SLC26A4
  disease cluster belonging to disease group immune (Genetic Association Database)
arthritis, rheumatoid; giant cell arteritis; polymyalgia rheumatica: IL1RN
  disease cluster belonging to disease group immune (Genetic Association Database)
coronary artery stenosis: PECAM1
hypertrophy, left ventricular; left ventricular hypertrophy; myocardial infarction: ACE
  disease cluster belonging to disease group cardiovascular (Genetic Association Database)
arterial disease: ACE, AGT, AGTR1, NOS3
  disease cluster belonging to disease group cardiovascular (Genetic Association Database)
adenocarcinoma, clear cell; adenocarcinoma, mucinous; cystadenocarcinoma, serous; endometrial neoplasms; ovarian neoplasm; ovarian neoplasms: CYP1A1
  disease cluster belonging to disease group cancer (Genetic Association Database)
chlamydophila infections; macular degeneration: CFH
  disease cluster belonging to disease group infection (Genetic Association Database)
pulmonary embolism; pulmonary embolisms; venous thromboembolism; venous thrombosis: ACE, NFE2L2
  disease cluster belonging to disease group cardiovascular (Genetic Association Database)
fractures, bone; hip fractures; osteoporosis; spinal injuries: MTHFR
  disease cluster belonging to disease group unknown (Genetic Association Database)
alpha-thalassemia; malaria; seizures: HP
  disease cluster belonging to disease group hematological (Genetic Association Database)
apoplexy; memory disorders; stroke: APOE
  disease cluster belonging to disease group cardiovascular (Genetic Association Database)
crohn's, ulcerative colitis: HERC2, IL12B, IL23R, IRGM, NKX2-3
  disease cluster belonging to disease group immune (Genetic Association Database)
neoplasm metastasis; thyroid neoplasms: EGFR, ERBB2
  disease cluster belonging to disease group cancer (Genetic Association Database)
arthritis, psoriatic; arthritis, rheumatoid; psoriatic arthropathy; rheumatoid arthritis; rheumatoid spondylitis; spondylitis, ankylosing: TNF
  disease cluster belonging to disease group immune (Genetic Association Database)
cerebral hemorrhage; cerebral hemorrhages: APOE, F7, KLK1, MTHFR, TNF
  disease cluster belonging to disease group cardiovascular (Genetic Association Database)
central nervous system neoplasms; lymphoma: MTHFR, TCN2
  disease cluster belonging to disease group cancer (Genetic Association Database)
apnea; opioid-related disorders; pain: CYP2D6, UGT2B7
  disease cluster belonging to disease group unknown (Genetic Association Database)
hemorrhage; intracranial aneurysm: CDKN2A, CDKN2B, SOX17, STARD13
  disease cluster belonging to disease group cardiovascular (Genetic Association Database)
drug toxicity: CYP2A6, DAPK1, TYMS
anti-atherogenic lipoprotein profile: APOE
  disease cluster belonging to disease group metabolic (Genetic Association Database)
plasma lipoprotein(a) levels: LPA
  disease cluster belonging to disease group metabolic (Genetic Association Database)
apoplexy; brain ischemia; diabetic angiopathies; stroke: MTHFR
  disease cluster belonging to disease group cardiovascular (Genetic Association Database)
fasting plasma insulin levels: GC
  disease cluster belonging to disease group other (Genetic Association Database)
anemia, sickle cell; beta thalassemia; beta-thalassemia; sickle cell anemia: HBB
  disease cluster belonging to disease group hematological (Genetic Association Database)
